regulation of calcium ion import
Bos taurus, Gene Ontology annotations

Any process that modulates the rate, frequency, or extent of the directed movement of calcium ions into a cell or organelle.

Identifier: GO:0090279
Parent terms: is a regulation of calcium ion transport
Regulates: regulates calcium ion import
Child terms with annotated genes: positive regulation of calcium ion import (6); negative regulation of calcium ion import (1); regulation of calcium ion import across plasma membrane (4)
Aspect: biological process
Evidence codes: IEA electronic annotation; ISS sequence or structural similarity

Genes annotated directly (4):
- CAV3 (caveolin 3): involved in, IEA
- CTNNB1 (catenin beta 1): involved in, ISS
- FCRL3 (Fc receptor like 3): involved in, IEA
- WNK3 (WNK lysine deficient protein kinase 3): involved in, IEA

Further genes annotated to more specific terms (9):
- CCL2 (chemokine (C-C motif) ligand 2)
- CXCL12 (C-X-C motif chemokine ligand 12)
- FYN (FYN proto-oncogene, Src family tyrosine kinase)
- GCG (glucagon)
- GRM6 (glutamate metabotropic receptor 6)
- KCNN4 (potassium calcium-activated channel subfamily N member 4)
- MS4A1 (membrane spanning 4-domains A1)
- PDGFRB (platelet derived growth factor receptor beta)
- SLC30A1 (solute carrier family 30 member 1)
